# H1L

Organism: Caenorhabditis elegans
Source: WormBase anatomy annotations

Seam hypodermal cell, postembryonic blast cell

Genes expressed here (14):
- unc-130 (Forkhead box protein unc-130): WBPaper00004379
- egl-18 (Putative transcription factor egl-18): WBPaper00042342
- lin-14 (Protein lin-14): WBPaper00001137; WBPaper00001468
- rnt-1 (Runt-related transcription factor rnt-1): WBPaper00026868
- mab-5 (Homeobox protein mab-5): uncertain, WBPaper00001639
- hbl-1 (C2H2-type domain-containing protein;Hunchback-like protein): WBPaper00003392
- lin-22 (Helix-loop-helix protein lin-22): WBPaper00053295
- ceh-16 (Homeobox protein engrailed-like ceh-16): WBPaper00040986; WBPaper00024903
- peb-1 (FLYWCH-type zinc finger-containing protein peb-1): WBPaper00024643
- cdh-3 (Cadherin-3): WBPaper00002636
- cye-1 (G1/S-specific cyclin-E): WBPaper00005708
- W06H8.6 (BHLH domain-containing protein): uncertain, WBPaper00029109
- nhr-168 (Nuclear Hormone Receptor family): WBPaper00005281
- lon-3 (Cuticle collagen lon-3): WBPaper00005272

Genes expressed here: WBPaper00040986 (9):
alr-1, C25D7.10, ceh-41, egl-5, lin-26, nhr-171, nhr-49, rbm-26, zip-8

Identifier: WBbt:0004766
Parent terms: is a seam cell; is a embryonic cell; is a H cell
